GO term: nucleobase-containing compound kinase activity
Species: Candidozyma auris
Database: Gene Ontology annotations
Description: Catalysis of the transfer of a phosphate group, usually from ATP or GTP, to a nucleobase, nucleoside, nucleotide or polynucleotide substrate.
Identifier: GO:0019205
Parent terms: is a kinase activity
Child terms with annotated genes: nucleoside diphosphate kinase activity (3); nucleoside kinase activity (3); deoxynucleoside phosphate kinase activity, ATP as phosphate donor (1); nucleoside monophosphate kinase activity (6); polynucleotide 5'-hydroxyl-kinase activity (1)
Aspect: molecular function
Evidence codes: IEA electronic annotation

Genes annotated directly: enables, IEA (8):
CJI97_001260 B9J08_000026 CJI97_001259 B9J08_001344 B9J08_005499 B9J08_001345 CJI97_005581 CJI97_000033

Further genes annotated to more specific terms (9):
- B9J08_003817
- CJI97_002376
- CJI97_000827
- CJI97_000834
- CJI97_005171
- CJI97_003740
- CJI97_002039
- CJI97_000818
- CJI97_001368
